microRNA: hsa-miR-4677-3p
Species: Homo sapiens
Database: DIANA-TarBase v9

Targets supported by HITS-CLIP (493):
HELZ, COMMD7, LAD1, KIF5B, CSTF3, DCUN1D5, ZNF280C, TRRAP, RASGEF1B, RPS14, YWHAB, FANCI, EPHB4, MRPL20, VARS2, MGAT2, DYRK2, MXI1, EXT1, ACAT2, CSE1L, HACD3, UTRN, NBN, BUB1,
FAM13B, UGCG, ZNF622, YME1L1, SPRY2, TRPM7, SLC6A6, KIF13B, DDX3Y, CEP95, VPS54, PRNP, ENSG00000283515, IGF1R, FDPS, ENSG00000258790, NEDD4, MPZL1, SMAD3, PTBP3, CTCF, KRT80, DENND5A, ATF7IP, NBEAL1,
BMPR1A, RAB30, CUL4A, ANO6, ABR, SRSF10, VAC14, MARCHF7, AFG2A, NUP155, TMEM267, FOS, TMCO6, AP1M2, HIVEP1, CRCP, FTH1, RARS1, FOXA1, PSME4, PTPN14, ARL5B, RPL10A, CHST11, SRSF7,
MAPRE1, LRPPRC, ANXA7, IFRD2, SQLE, KCTD5, DOLK, CIBAR1, TEX10, CITED2, FOXK2, MAPK6, SPPL3, BUD23, TMEM33, OSBPL9, SMPDL3A, MKKS, LAMB3, HEATR6, PRKDC, RSPRY1, NDUFS1, TRAPPC11, PSIP1,
UNC50, SGK1, PLEKHM2, RALGPS1, POLR2K, MTF2, ZBED4, RTF2, SATB2, PPM1J, UBN2, ARL3, DBNL, ZNF433, MYLK, PCM1, PPP3CB, KBTBD8, PDCD5, CAMK2G, HIF1A, PRUNE1, VIPAS39, RET, CCNK,
C5AR2, ENSG00000285382, KLHL9, ODF2, ENTPD7, RAP2A, TBL2, TBL1XR1, TTC14, KATNAL2, EPC2, TMEM120A, INTS3, ZNF254, SH3BP2, SLC44A2, DDI2, AUP1, TMEM254, MOCS3, VANGL1, EFCAB14, PKD2, AFG3L2, DUSP22,
SIN3A, PIM2, TMX3, SETD2, SLC35F5, RPS17, PIP4K2C, CENPF, ARFGEF2, PHACTR4, LRCH3, HMGCS2, ARPC1B, PCNX4, PBX1, STYX, RAB25, FOXO3B, AMER1, G3BP2, CSDE1, DYNC2I2, CABLES2, DTX3, STK38L,
LPGAT1, HNRNPF, SLF1, ZDHHC20, UBXN7, MRPL38, UBR7, ATP6V1D, CCT2, PRODH, KIF11, ERBB2, NR1D2, MON2, MUC5B, GDI1, SEC63, TET2, SRSF5, PIK3R4, MSTO1, GNA13, UBA6, PPP2R5A, SS18,
RBM41, FIBP, KNTC1, NUP160, JAK2, AGO4, GREB1, MRTFB, SLC25A24, NCOA2, RAB3GAP2, RAB29, FUT8, STARD13, GGA2, NOMO2, PLK4, CCDC142, RPS5, TRAPPC8, PPRC1, ZFYVE21, C5orf22, RECK, AGL,
ENSG00000260342, SDCBP, TRPM4, XPO6, SLC38A1, SPPL2A, RAB14, ATPSCKMT, CUL2, UGP2, CPNE1, ADM, PEX5, IRX3, ARID4B, HMGB3, DLAT, CEP135, TSPYL1, KPNB1, PSMG2, PSMD1, CHRM3, UBLCP1, MYO1E,
RCOR1, COPG1, DACH1, C16orf46, SH3BP5, UVRAG, AVL9, CFAP44, SLK, DMXL1, MTMR9, DYNLT1, IRF2, PLEKHG2, MBD5, POMK, GOSR1, FERMT1, TRIM33, RHBDD1, SLC22A15, IARS1, TMEM185B, AP1G2, HADHB,
RAD54L2, DENND4C, FAF1, TM2D3, CABIN1, ATXN2, SDC4, TOPBP1, BROX, TCP1, HOXC10, IDE, TRIOBP, ENSG00000267261, COG2, PGAM4, GRAMD2B, RAB5A, VDAC2, RANBP2, NUCB2, RAB3GAP1, EMSY, CHEK1, ATXN7L3B,
PIKFYVE, POLR3H, DEK, USP14, ATG4B, FAM216A, SLTM, HOXA4, ATP11B, TIPRL, SFT2D2, COLEC12, MORF4L1, NUP205, RNF19A, ZFP14, C1orf198, ARHGAP27, KCNQ5, SNAPC1, TMEM64, KCTD3, SYNE2, NNT, LRIG2,
SLC7A2, DIP2A, CRYZ, KIF1B, PSMF1, CXCL8, ARID4A, TRIO, PEX13, ENSG00000258465, APPBP2, ZBTB18, RICTOR, AHCTF1, ENSG00000249319, ACSL4, NYAP1, MEN1, PAN2, GOLGA4, SRR, ZMYND11, PDIA4, SEC62, PPP1R37,
BTG1, GLCCI1, FRMD4A, DNAAF9, GALNT11, CTNNAL1, RIF1, CEP78, LPP, ATP5F1A, TBL1X, DDX21, ESR1, CCAR1, PALB2, COL5A1, BTBD3, KBTBD7, HNRNPLL, COPG2, RNF103, TRIM66, NR4A3, PHF2, LCORL,
IRF2BP2, ERBIN, ATMIN, ENSG00000285943, BCOR, MBOAT2, CBX2, LMBR1, MMADHC, STT3A, PPP2R5C, GNPNAT1, PKP4, ANAPC13, FEM1B, BCR, RPS15A, VPS53, LRRC8D, ANAPC7, ETFA, CUL3, TMEM263, ADRA2A, CADPS2,
ZBTB39, HGSNAT, FTO, MAP2, RAI14, NCOR1, LONRF1, TRMT13, PREB, UBE2Q1, NCAPD2, ACP1, FAHD1, IREB2, KIF13A, RAP1GDS1, WDFY3, MTMR12, PLXNB1, COPS3, SEPTIN11, MSL2, GDAP2, TRAPPC13, PTX3,
RALGAPB, NAPEPLD, STIL, CCDC87, DCAF8, GINS2, SUPT20H, ZC3H15, ZBTB41, HDHD5, MYH10, ANK3, SEC14L1, DDIT4, FBXW11, PLS3, PPP2R1A, KLHL7, NSF, BECN1, SSH3, RCN2, SIMC1, RIOX2, HIPK1,
PWWP2A, ARHGAP1, YTHDF2, CRTC3, WASF3, NUP93, PELI3, EI24, THADA, MSH3, SEC31A, MAN1A1, UBQLN2, COL6A2, USP8, THEM6, GABPB2, VEZF1, DBN1, TNRC6C, FCHO2, YLPM1, CHUK, NKX3-1, LAMP2,
NF1, GPSM2, TXLNA, MAF1, THBS1, SMARCA5, FN1, CAMTA1, TGFBR3, SINHCAF, YIF1A, CXXC1, NUDT21, GPBP1L1, XPO5, PSMD10, BMP1, CDC27

Targets supported by HITS-CLIP, PAR-CLIP (287):
AAK1, ACBD3, ACSL3, ACVR2B, ADAR, ADGRL1, ADIPOR1, ADK, ADNP2, ADRM1, AHSA1, AKAP11, AKAP9, ALS2CL, ANKRD50, ANKRD52, ANLN, ANP32A, ARCN1, ARHGAP35, ARHGEF12, ARID1A, ARPP19, ATAD2, ATL2,
BAZ1A, BAZ2A, BCORL1, BIRC6, BMPR2, BRD10, BRPF1, BTBD7, BTF3, CALU, CCNT1, CCNT2, CCT5, CD2AP, CDK19, CDK6, CDKN1A, CHD7, CHD8, CKAP5, CLTC, CNBP, CNOT1, CNOT12, CNOT4,
CNOT8, COASY, COPA, CPSF2, CSNK1D, CTDSPL2, CTSA, CTTN, CUX1, DAB2IP, DCLRE1B, DDR1, DDX24, DDX3X, DGKD, DNAJC5, DNM2, DNMT1, DST, DYNC1H1, DYRK1A, EIF4EBP2, EIF4G1, EIF4G2, ENO1,
ENSG00000260836, ENSG00000284292, EP300, ESYT2, EXOSC10, FAM222B, FAM76B, FAT1, FBXL19, FKBP4, FLNA, FOXK1, FRS2, G6PD, GAPVD1, GLRX2, GNAQ, GNL2, GOLGB1, GOLPH3, GPI, HECTD1, HIPK2, HNRNPA0, HNRNPA2B1,
HNRNPC, HSPH1, HUWE1, HYOU1, IER3, IKZF5, IRS1, JARID2, KAT6A, KAT6B, KBTBD2, KDM3A, KDM6A, KLF3, KMT2A, KMT2C, KMT2D, KREMEN1, KRT18, LARP4B, LATS2, LCLAT1, LRATD2, LRBA, LRRC58,
LRRC59, MACF1, MAN2A1, MCM2, MCMBP, MDM2, MDM4, MED13, MED13L, MED14, MGA, MIEF1, MLLT10, MSI2, MT-ND4, MT-ND5, MTA2, MTCL2, MYH9, MYO10, MYO1B, MYO5A, NAA15, NAV1, NBR1,
NCOA3, NEO1, NIBAN2, NIPBL, NOP58, NOTCH2, NPAT, NRBP1, NRIP1, NSD1, NUCKS1, NUFIP2, NUP153, NUP188, NUP210, OGA, ORC6, OXR1, PAK2, PAPOLA, PDLIM5, PEAK1, PGK1, PHB2, PHC3,
PIN1, PLEC, PLK2, POGK, POGZ, POLR1A, POU2F1, PPP1R12A, PPP2R2D, PPP4R3B, PREPL, PRR14L, PRRC2A, PSMA6, PTPN1, PTPN13, PTPRG, PUM1, PUM2, PURB, RAB1A, RAB5C, RAB7A, RACK1, RAF1,
RAI1, RANBP6, RANGAP1, RAPGEF2, RC3H2, RMND5A, RNF11, RPL11, RPL35, RPL38, RPS6KA5, RREB1, RYBP, SASH1, SEH1L, SERBP1, SERF2, SERPINE1, SETD7, SGSM2, SGTA, SHOC2, SLC19A2, SLC38A2, SLC39A6,
SLC7A1, SLC7A5, SMARCA4, SMARCC1, SMC3, SMG1, SNRNP200, SOX9, SPRY4, SPTAN1, SPTBN1, SRRM2, SRSF2, SSX2IP, ST14, STARD3NL, STIP1, SYNCRIP, SYNE1, TANC2, TAOK1, TARS1, TENT4B, TICRR, TIMM9,
TJP1, TLE3, TM9SF4, TNPO3, TNRC6B, TPD52L2, TPR, TRIM28, TRIM8, TTI1, TTN, TUBB, UBA1, UBA52, UBAP2L, UBE2L3, UBR4, UBR5, UHMK1, USP15, USP6NL, USP9X, VAPA, VAPB, VDAC1,
VIRMA, WEE1, WNK1, XBP1, ZBTB20, ZCCHC14, ZFP36L2, ZNF107, ZNF367, ZNF384, ZNF644, ZNF8

Targets supported by Luciferase Reporter Assay, PAR-CLIP, TRAP, Western Blot, qPCR (1):
- MYC (MYC proto-oncogene, bHLH transcription factor)

Targets supported by PAR-CLIP (2197):
AAMP AAR2 AARS1 AATF ABCA2 ABCA3 ABCC10 ABCF2 ABHD17B ABHD17C ABHD6 ABI1 ABI2 ABL1 ABL2 ACD ACHE ACIN1 ACOT7 ACP2 ACTN4 ACTR2 ACVR1B ADAM19 ADAMTS14
ADCY9 ADGRA3 ADGRE5 ADIPOR2 ADISSP ADM2 ADNP ADO ADORA2B ADPRHL1 ADRA2C AEN AFF4 AGAP2 AGO1 AGO3 AGPAT5 AHCY AHDC1 AHNAK AHNAK2 AHRR AIMP1 AJUBA AK2
AKAP12 AKIRIN1 AKT1S1 AKT2 ALDH1A3 ALG11 ALG3 ALKBH5 ALMS1 ALYREF AMBRA1 AMOTL1 AMOTL2 ANAPC1 ANAPC5 ANKHD1-EIF4EBP3 ANKLE2 ANKRD10 ANKRD11 ANKRD13D ANKRD28 ANKRD33B ANKS6 ANO1 ANO8
ANXA1 ANXA11 AP1G1 AP1S2 AP2B1 AP5S1 APBA3 APC APEX2 API5 APLP2 APRT AQP1 ARC AREG ARFGAP2 ARFIP2 ARHGAP17 ARHGAP29 ARHGAP30 ARHGAP5 ARHGDIA ARHGEF11 ARHGEF18 ARHGEF2
ARHGEF4 ARID2 ARID3A ARL8B ARLN ARNT ARRB2 ARRDC2 ARSB ASAP2 ASB1 ASCC3 ASF1B ASH1L ASPH ASTN2 ATF7 ATG14 ATG4D ATG9A ATL3 ATN1 ATOSA ATP11A ATP13A1
ATP13A2 ATP1A1 ATP1B1 ATP2A2 ATP5F1B ATP5MC3 ATP5MK ATP5PD ATP6AP1 ATP6V0D1 ATP6V1A ATP6V1E1 ATPAF1 ATRN ATXN1L ATXN7L3 AURKB B3GALT5 B3GNT5 B3GNT7 B4GALNT1 BABAM1 BACH1 BAG1 BAG6
BAHCC1 BAHD1 BANP BATF2 BAZ1B BBC3 BBX BCAT2 BCCIP BCKDK BCL10 BCL2 BCL2L2 BCL9 BCL9L BDP1 BHLHE40 BIRC3 BIRC5 BLOC1S2 BLTP2 BMF BMP2K BMP4 BMP7
BMS1 BRAP BRD2 BRD4 BRIX1 BRK1 BRPF3 BRWD1 BSDC1 BSG BTBD9 BTG2 BTG3 BUB1B BZW2 C15orf40 C18orf32 C18orf54 C19orf47 C1orf116 C1RL C2CD2 C5orf15 C6orf47 C8orf33
C8orf76 C9orf152 C9orf78 CACNA1H CACUL1 CAD CALCOCO1 CALD1 CALM3 CALR CAMSAP1 CAND1 CANT1 CAPN1 CAPN2 CAPNS1 CAPRIN1 CARHSP1 CARS1 CASP8 CASP8AP2 CAST CAV1 CAVIN1 CBFA2T3
CBLL1 CBX5 CBX6 CCAR2 CCDC117 CCDC124 CCDC174 CCDC22 CCDC47 CCDC59 CCNA2 CCNB1 CCNB1IP1 CCND1 CCND3 CCNF CCNG1 CCNL1 CCNL2 CCNY CCT3 CCT8 CD109 CD164 CD274
CD276 CD2BP2 CD59 CD68 CD81 CDC37 CDC42BPB CDC42BPG CDC42EP3 CDC42SE1 CDC5L CDCA3 CDCA7L CDCA8 CDCP1 CDH1 CDH3 CDIPT CDK1 CDK10 CDK11B CDK12 CDK16 CDK2 CDK4
CDK5RAP2 CDK9 CDKN2A CDR2L CDS2 CDV3 CDYL CELF1 CELSR3 CENPL CENPO CEP120 CEP170B CEP250 CEP295 CEP350 CEP55 CEP97 CERS2 CFAP68 CHAMP1 CHD1 CHD3 CHD4 CHD9
CHERP CHID1 CHKA CHML CHMP4C CHMP7 CHP1 CHPF CHRNA10 CHRNB1 CHRNB4 CHST12 CHST3 CHTF18 CHTF8 CHTOP CIAO2A CIAPIN1 CIB2 CIC CKAP2L CKB CLBA1 CLCC1 CLCN3
CLDN12 CLDN4 CLDN7 CLINT1 CLIP2 CLK4 CLMN CLN3 CLN5 CLN8 CLOCK CLPB CLSPN CLSTN1 CLTA CLU CLUH CMIP CNDP2 CNKSR3 CNN3 CNNM2 CNNM4 CNOT9 CNP
CNTROB COA1 COBL COG8 COIL COL11A2 COL18A1 COL6A1 COLGALT1 COMMD10 COPRS COPS2 COPZ1 COQ8A COX14 COX5A CPD CPEB2 CPEB4 CPNE2 CPSF1 CPSF6 CPSF7 CPTP CRABP2
CRAT CREB5 CREBBP CREBZF CRK CRKL CRLF1 CRLF3 CRTAP CRY2 CS CSF1 CSNK1A1 CSNK1G1 CSNK1G3 CSNK2A1 CSNK2A2 CSPP1 CSRNP2 CSTF2T CTBP1 CTDNEP1 CTIF CTNNA1 CTNNB1
CTNND1 CUBN CUL7 CUL9 CWC22 CXXC5 CYB561A3 CYB5A CYB5D1 CYB5R5 CYFIP1 CYLD CYTH1 CYTH3 DAG1 DAXX DBF4B DBNDD1 DCAF12 DCAF7 DCBLD2 DCHS1 DCK DCP1A DCP2
DCTN1 DDA1 DDB1 DDIAS DDX10 DDX27 DDX39A DDX42 DDX47 DDX5 DDX6 DEDD2 DEF6 DENND5B DERL1 DERL2 DGCR8 DGKG DGKZ DHPS DHRS3 DHX16 DHX33 DHX34 DHX8
DIAPH1 DIAPH2 DIDO1 DIP2B DIPK2A DKC1 DKK1 DLG4 DLG5 DLL1 DLL4 DLST DMAC2 DMPK DMTN DMXL2 DNAAF5 DNAJA1 DNAJA3 DNAJB12 DNAJB2 DNAJB4 DNAJB5 DNAJC16 DNAJC6
DNASE2 DNPEP DOCK6 DOCK7 DPF2 DPP3 DPYSL3 DPYSL5 DR1 DSP DTL DUSP11 DUSP5 DUSP7 DVL1 DVL3 DYNLL2 DYNLRB1 E2F3 E2F7 EAF1 ECE1 ECH1 ECHDC1 ECSIT
EDARADD EDC4 EEA1 EEF1AKMT2 EEF1D EEF2 EFHD2 EFNB1 EFNB2 EGFR EGLN2 EGLN3 EGR1 EHD1 EHD4 EHF EHMT1 EHMT2 EIF1 EIF3A EIF3B EIF3CL EIF3G EIF3H EIF3M
EIF4A1 EIF4A2 EIF4A3 EIF4E2 EIF4G3 EIF4H ELAC2 ELAVL1 ELF1 ELFN2 ELK3 ELL ELL2 ELOF1 ELOVL1 ELP2 EMD EMG1 EML2 ENAH ENDOD1 ENGASE ENSG00000250644 ENSG00000255730 ENSG00000256349
ENSG00000263020 ENSG00000270299 EP400 EPB41L4B EPDR1 EPHA1 EPHA2 EPN1 EPPK1 EPS15L1 ERAL1 ERC1 ERCC2 ERCC3 EREG ERG28 ERGIC1 ERLIN1 ERRFI1 ESCO1 ESCO2 ESF1 ESPL1 ETFB ETNK1
ETV3 ETV6 EVI5 EVI5L EXD2 EXO1 EXOC7 EXTL3 F11R F2R FAF2 FAM120A FAM168A FAM168B FAM169A FAM171A1 FAM204A FAM20B FAM217B FAM32A FAM53C FANCE FANCM FARP1 FASN
FASTKD4 FBXL18 FBXO3 FBXO42 FBXO7 FBXW4 FBXW7 FCGBP FERMT2 FERRY3 FGFR1 FGFRL1 FGGY FHIP1A FHIP2A FIZ1 FLAD1 FLCN FLII FLNB FLNC FLOT2 FLYWCH1 FMNL3 FMR1
FNBP1 FNDC3A FOSL2 FOXC1 FOXD1 FOXJ2 FOXJ3 FOXP4 FOXRED2 FRAT2 FRYL FSCN1 FTSJ1 FTSJ3 FURIN FUS FXR1 FXR2 FXYD5 FZR1 G2E3 G3BP1 GAB2 GABPB1 GABRD
GADD45A GAK GAN GARIN2 GAS6 GATAD2A GATAD2B GCC1 GCC2 GCN1 GDE1 GDPD1 GET3 GFI1 GFOD1 GGA1 GGA3 GID8 GIGYF2 GINS1 GINS3 GIPC1 GIT1 GJC1 GLE1
GLG1 GLI4 GLOD4 GLUD1 GLYR1 GMIP GNA11 GNA12 GNAI1 GNL3 GNL3L GNPTAB GOLGA2 GOLGA3 GORASP2 GPATCH11 GPC1 GPN2 GPR108 GPR157 GPR63 GPRC5A GPRIN1 GRB2 GRHPR
GRIN2D GRM8 GSE1 GSK3A GSK3B GSPT1 GSR GSTO1 GTF2E1 GTF2E2 GTF2F1 GTF2H1 GTF3C4 GTF3C5 GTPBP1 GTPBP2 GTPBP4 GUCA1B GUK1 GXYLT1 H1-10 H2AC25 H2BC26 H2BC5 H3-3B
H4C11 H4C16 H4C3 H6PD HAPSTR1 HARS1 HASPIN HAX1 HCFC1 HDAC1 HDAC5 HDGF HDGFL2 HDIP1 HDLBP HEATR1 HEATR5A HECTD4 HELLS HELZ2 HERC2 HGS HIC2 HID1 HIRA
HIST2H2AA4 HIVEP2 HIVEP3 HMG20A HMGA2 HMGB2 HNRNPDL HNRNPH2 HNRNPK HNRNPR HNRNPU HNRNPUL1 HOOK2 HOXA3 HOXA6 HOXA7 HOXA9 HOXB3 HOXB5 HOXB9 HPCAL1 HS6ST1 HSD11B2 HSF1 HSP90AA1
HSP90AB1 HSP90B1 HSPA1B HSPA8 HSPB1 HSPD1 HSPG2 IARS2 ICE1 ICMT IDI1 IER3IP1 IFFO2 IFI27L2 IFIH1 IFIT5 IGF2 IGF2BP2 IGF2R IGSF8 IK IKZF4 IL17RA IL17RE IL6ST
ILF2 ILF3 ILRUN IMP4 IMPA1 IMPDH1 IMPDH2 INKA2 INO80D INPP5E INPPL1 INTS1 INTS10 IPMK IPO13 IQCB1 IQGAP1 IQSEC1 IRAK1 IRF1 IRF5 ISCU ISG20L2 ISL2 IST1
ISYNA1 ITCH ITGA3 ITGA5 ITGA7 ITGB4 ITM2B ITPR3 ITPRID2 ITPRIP IWS1 JADE2 JAG1 JAG2 JAGN1 JAK1 JCAD JDP2 JMJD1C JMJD6 JOSD1 JPT1 JUNB JUP KANK2
KANSL1 KANSL3 KARS1 KAT5 KAT7 KCNC4 KCNIP3 KCNQ4 KCTD1 KCTD10 KDM2A KDM5A KDM5B KDM5C KDM6B KHDC4 KHNYN KHSRP KIAA0513 KIAA0930 KIF18B KIF1C KIF20A KIF21B KIF22
KIF24 KIF26A KIF2C KIF3B KIFBP KIFC1 KLF16 KLF5 KLF7 KLHL11 KLHL21 KLHL27 KLHL28 KLHL8 KMT2B KMT5C KPNA2 KPNA3 KPNA4 KPNA6 KRI1 KRT8 KTI12 KYAT1 L3MBTL3
LAMA5 LAMB2 LAMC1 LARP1 LARP1B LARP6 LASP1 LCOR LDB1 LDHA LDLR LEO1 LETM1 LETMD1 LGALS3BP LIG1 LIMA1 LIMK2 LIN7B LIPE LIPT1 LITAF LLGL1 LMNA LMNB1
LMNB2 LMTK2 LMX1B LRCH1 LRP3 LRP5 LRP6 LRP8 LRPAP1 LRR1 LRRC41 LRRC8A LRRC8B LRRC8E LRWD1 LSG1 LSM11 LSR LTA4H LTBR LUC7L2 LVRN LYN LYPLA2 LYSET
LYST LZIC LZTS2 M6PR MACROD1 MACROH2A1 MAD2L2 MAFB MAFK MANF MAP1A MAP1B MAP1S MAP2K3 MAP2K7 MAP3K11 MAP3K13 MAP3K21 MAP3K9 MAP4K1 MAP7D1 MAPK10 MAPK1IP1L MAPK8 MAPK8IP3
MAPKAP1 MAPKAPK3 MARCHF5 MARCHF8 MARCHF9 MARF1 MARK4 MARS1 MARVELD1 MAST2 MAST3 MAT2A MATCAP1 MATCAP2 MAZ MBD1 MBD2 MBD3 MBTPS1 MCL1 MCM10 MCM3 MCOLN2 MCPH1 MCRIP1
MCUR1 MDFI MDH2 MDN1 MEAF6 MED12 MED16 MED23 MED24 MED8 MEF2A MEF2C MEF2D MEGF6 MEGF8 MEIG1 MET METAP2 METTL13 METTL16 METTL5 METTL9 MFGE8 MFN2 MFSD12
MGAT5 MGLL MGRN1 MICAL3 MICB MID1 MID2 MIDN MIER2 MIMS1 MINDY3 MINK1 MIR1915HG MISP MKI67 MKNK2 MKS1 MLEC MLF1 MLLT1 MLXIP MMP24OS MNT MOB1A MOB1B
MON1B MORC2 MORF4L2 MOSPD1 MPLKIP MPRIP MRAS MREG MRM1 MRM2 MROH2B MROH6 MRPL10 MRPL17 MRPL21 MRPL4 MRPL44 MRPL49 MRPS26 MRPS27 MRPS34 MRPS35 MRPS9 MRTFA MSH2
MSI1 MSL1 MSN MSRB3 MSX1 MT-CO1 MT-CO2 MT-CO3 MT-CYB MT-ND2 MT-ND4L MT2A MTAP MTCL1 MTDH MTMR3 MTO1 MTOR MTPN MTRR MTSS2 MTX2 MUL1 MUTYH MVB12A
MVD MVP MX2 MYADM MYCBP2 MYH14 MYL12A MYL12B MYL6 MYL9 MYO18A MYO19 MYO9B MYPN MYPOP MYT1 N4BP2L2 NAA60 NAB2 NACA NACC1 NACC2 NALF2 NAPRT NARS1
NCAPG NCAPG2 NCBP1 NCBP3 NCK2 NCKAP5L NCKIPSD NCLN NCOA6 NCOA7 NCOR2 NCS1 NDEL1 NDOR1 NDRG1 NDUFA12 NDUFB9 NDUFS2 NECTIN2 NELFB NET1 NF2 NFAT5 NFATC3 NFE2L1
NFIC NFIL3 NFIX NFKB2 NFKBIA NFRKB NFYB NFYC NGDN NGRN NHP2 NHSL1 NHSL3 NIPA1 NIPAL1 NKD1 NKRF NLE1 NLRX1 NMT2 NMU NOC2L NOC4L NOL8 NOP14
NOP2 NOP9 NOTCH1 NPAS2 NPC2 NPEPPS NPIPB3 NPLOC4 NPM1 NPTN NPW NQO1 NQO2 NR2C2 NR2F2 NR3C1 NR6A1 NRBF2 NRM NRP1 NSD2 NSDHL NSMCE1 NSMF NSUN4
NT5C3B NT5DC3 NTN1 NTSR1 NUCB1 NUCLEOLIN NUDC NUDCD2 NUDT3 NUMA1 NUP42 NUP50 NUP62 NUP85 NUP88 NUP98 NUSAP1 OAF OAZ1 OAZ2 ODC1 ODR4 OGDH ONECUT2 ONECUT3
OR2Z1 OR51B4 ORAI3 OS9 OSBP OSGIN2 OTUB2 OTUD4 OTUD5 P3H1 P4HB PA2G4 PABPC1 PACS2 PAF1 PAFAH1B2 PAFAH2 PAK6 PALLD PANK3 PANK4 PARP2 PARP6 PARS2 PATJ
PATL1 PATZ1 PBK PBX2 PBXIP1 PCBP1 PCBP4 PCGF2 PCGF3 PCNA PCNX1 PCNX2 PCNX3 PCYT1A PCYT2 PDCD2 PDE4B PDGFA PDIA3 PDP2 PDPR PDXK PDZD7 PDZD8 PEA15
PEG10 PELP1 PER1 PES1 PEX6 PFAS PFDN1 PFDN2 PFDN4 PFKL PFKP PFN2 PGAM5 PGAP2 PGAP6 PGD PGM2 PGM3 PGRMC1 PHAX PHF12 PHF5A PHF8 PHGDH PHLDA1
PHLDB2 PHLPP1 PHLPP2 PHRF1 PI4KA PIAS1 PIDD1 PIEZO1 PIGS PIGT PIK3C2A PIK3C2B PIK3CB PILRB PIP4K2A PITPNM1 PITPNM2 PITX1 PKM PKN2 PKN3 PLA2G15 PLA2G6 PLAGL2 PLAT
PLAU PLCB1 PLCH1 PLCXD1 PLCXD2 PLEKHA1 PLEKHG6 PLEKHO2 PLIN4 PLK1 PLOD1 PLSCR3 PLXNA1 PLXNB2 PMP22 PNN PNP PNPLA6 PNPO POFUT3 POLA1 POLB POLDIP3 POLE4 POLG
POLL POLR1C POLR2A POLR2E POLR3A POLRMT POM121C POP1 PPARGC1B PPFIA1 PPIB PPIG PPIL1 PPM1D PPM1G PPME1 PPP1CC PPP1R11 PPP1R13B PPP1R15A PPP1R15B PPP1R18 PPP1R27 PPP1R3D PPP1R9B
PPP2R2A PPP2R5D PPP2R5E PPP3CA PPP4R1 PPP4R2 PPP4R3A PPP6R1 PPP6R3 PRAME PRDM10 PRDM16 PRDM2 PRDX5 PRDX6 PRELID3A PRKACB PRKAG1 PRKAR1A PRKAR2A PRKCD PRKCZ PRKD2 PRMT5 PROSER3
PRPF3 PRPF31 PRPF8 PRR11 PRR12 PRRC1 PRRC2B PRRC2C PRSS8 PRXL2B PRXL2C PSD3 PSMA7 PSMC2 PSMC3 PSMC3IP PSMC4 PSMC6 PSMD2 PSMD3 PSMD7 PSMD8 PSME2 PSME3 PSME3IP1
PSPC1 PTBP1 PTDSS2 PTK2B PTK7 PTMS PTPN11 PTPN21 PTPN23 PTPN6 PTPRF PTPRS PVR PYGB PYGL PYURF QARS1 QPCTL QSER1 QSOX1 RAB11FIP1 RAB11FIP4 RAB12 RAB22A RAB2A
RAB35 RABGAP1 RABGEF1 RABGGTB RAC2 RACGAP1 RAD21 RAD51C RAD9A RADX RANBP10 RAP1GAP2 RAP2B RAPGEF1 RAPGEF5 RARA RASL10B RAVER1 RBAK RBBP6 RBBP7 RBCK1 RBFA RBFOX2 RBM12B
RBM14 RBM15 RBM15B RBM17 RBM22 RBM23 RBM25 RBM26 RBM28 RBM3 RBM33 RBM38 RBM39 RBM4 RBM48 RBSN RC3H1 RCBTB1 RCC1 RCC2 RCCD1 RCE1 RDX REL RERE
REST REXO1 RFC3 RFWD3 RFX1 RGMA RGMB RGP1 RGS3 RHEB RHOB RIC1 RIC8A RIMOC1 RIPK1 RIPOR1 RITA1 RLF RNF122 RNF123 RNF130 RNF139 RNF141 RNF168 RNF213
RNF214 RNF220 RNF26 RNF38 RNF4 RNF40 RNF43 RNF44 RNH1 RNPEPL1 ROCK1 RPA1 RPAP1 RPF1 RPL13 RPL13A RPL17-C18orf32 RPL19 RPL28 RPL4 RPL5 RPL7A RPN1 RPN2 RPRD2
RPS12 RPS19 RPS2 RPS20 RPS21 RPS6 RPS6KA1 RPS6KA3 RPS6KB1 RPS6KB2 RPTOR RPUSD2 RPUSD3 RRBP1 RRM2B RRP12 RRP15 RRP9 RSBN1L RSL1D1 RSRC2 RSRP1 RTEL1 RTF1 RTL8A
RTN4R RUBCN RUNDC1 RUNX3 RUSC2 RUSF1 RUVBL1 RXRA RXRB RYK S100A10 SACK1F SACK1G SACK1H SACS SAMD4B SAMTOR SAP18 SAR1B SART1 SBF1 SBF2 SBK1 SBNO1 SBNO2
SCAF1 SCAF4 SCAMP2 SCAMP3 SCARB1 SCD SCG5 SCN1B SCRIB SCRN1 SDC1 SDC3 SDF2 SDF2L1 SDF4 SEC23IP SEC24B SEC24C SEC24D SEC61A1 SEC61B SECISBP2L SEL1L SEMA4F SEPHS2
SERINC3 SERINC5 SERPINB5 SERPINH1 SERTAD2 SERTAD3 SESN2 SETD1A SETD1B SETD5 SETX SEZ6L2 SF1 SF3A1 SF3B1 SF3B2 SF3B4 SFPQ SFXN3 SGPL1 SH2B1 SH2D3A SH2D4A SH3GL1 SH3GLB2
SH3KBP1 SH3PXD2B SH3RF1 SHANK3 SHB SHMT2 SHPK SHROOM2 SHTN1 SIAH2 SIDT2 SIK2 SIKE1 SIPA1 SIPA1L1 SIPA1L3 SKI SKIC3 SKOR1 SLAIN2 SLC12A6 SLC17A9 SLC19A1 SLC1A1 SLC25A28
SLC25A32 SLC25A37 SLC25A38 SLC25A42 SLC25A46 SLC26A11 SLC2A4RG SLC30A5 SLC35A2 SLC35E1 SLC35F6 SLC36A1 SLC38A12 SLC38A5 SLC39A10 SLC39A9 SLC41A1 SLC43A3 SLC45A4 SLC4A3 SLC5A2 SLC6A8 SLC71A2 SLC7A6 SLC9A1
SLCO4A1 SLCO4C1 SLFN5 SLIT1 SLX4 SMAD2 SMAD4 SMAD5 SMARCC2 SMARCD1 SMARCD2 SMC1A SMCR8 SMG5 SMG9 SMPD4 SMS SMURF2 SNAP23 SNAP29 SNPH SNRNP48 SNRNP70 SNRPA1 SNRPB
SNRPC SNRPD1 SNTB2 SNU13 SNW1 SNX8 SOCS5 SOCS7 SON SORD SORT1 SOWAHC SOX13 SP1 SP3 SPAG9 SPATA13 SPATA2 SPECC1L SPEN SPG11 SPIDR SPIN1 SPINDOC SPRED2
SPRING1 SPTLC2 SQSTM1 SRC SRCAP SRCIN1 SREBF1 SREBF2 SREK1 SRF SRP19 SRP68 SRP72 SRRM1 SRSF1 SRSF11 SRSF3 SSBP4 SSH1 SSH2 SSR1 SSRP1 SSU72 ST3GAL2 ST6GALNAC4
ST7 STAG2 STARD3 STARD8 STC2 STEAP3 STIMATE-MUSTN1 STK11 STK16 STK17B STK24 STK25 STK35 STK4 STK40 STMN1 STRN STRN4 STX1A STX6 SUPT16H SUPT5H SUPT6H SURF2 SUV39H1
SYMPK SYNJ1 SYNJ2 SYPL1 SZRD1 TAB2 TACC1 TACC3 TAF1C TAF3 TAF4 TAF4B TAF5L TAF6 TALDO1 TAOK2 TAOK3 TAP2 TARDBP TASOR2 TATDN2 TAX1BP1 TBC1D10B TBC1D16 TBC1D8B
TBC1D9 TBCA TBCD TBKBP1 TBL3 TBP TBR1 TCERG1 TCF19 TCF20 TCF25 TCF3 TCF7 TCOF1 TDG TEDC1 TENM3 TERF2 TES TESK1 TET1 TET3 TEX261 TFPI TFRC
TGFB1 TGFBR1 TGOLN2 THRAP3 TIMELESS TIMM44 TIMP1 TIRAP TJAP1 TJP3 TLN1 TLX3 TM7SF3 TMBIM1 TMC4 TMC5 TMC6 TMCC1 TMED10 TMED7-TICAM2 TMEM109 TMEM127 TMEM131 TMEM132A TMEM170A
TMEM179B TMEM184B TMEM205 TMEM214 TMEM245 TMEM259 TMEM39B TMEM41A TMEM42 TMEM43 TMEM51 TMEM68 TMEM94 TMEM97 TMF1 TMOD1 TMOD3 TMPO TMPPE TMTC3 TNFAIP3 TNFRSF10B TNIP1 TNPO1 TNPO2
TNRC18 TNRC6A TNS2 TNS3 TNS4 TOB1 TOB2 TOM1L1 TOMM40 TOMM40L TOMM7 TONSL TOP1 TOP1MT TOP2A TOPORS TOR1AIP1 TOR3A TP53INP1 TP53INP2 TPD52 TPM3 TPM4 TPX2 TRA2B
TRAF3 TRAF7 TRAM1 TRAM2 TRAPPC4 TRIB1 TRIM14 TRIM23 TRIM25 TRIM26 TRIM37 TRIM38 TRIM47 TRIM7 TRIP12 TRIP6 TRMT2A TRMT5 TRUB2 TSC22D1 TSC22D4 TSKU TSLIG3B TSLIG3C TSPAN14
TSPYL2 TSPYL4 TSR1 TST TSTD2 TTC8 TTLL12 TUBA1C TUBB4B TUBG1 TUBGCP4 TULP4 TUSC2 TUT1 TXLNG TXNDC12 TXNRD1 U2AF2 UBA2 UBAP1 UBE2C UBE2D1 UBE2D3 UBE2E2 UBE2J1
UBE2K UBE2M UBE2N UBE2O UBE2Z UBE3B UBE4A UBE4B UBL4A UBN1 UBXN2B UBXN4 UCK2 UFD1 ULK1 UMPS UNC5B UNK UPF1 UPF2 URB1 URB2 URGCP USB1 USF2
USF3 USH1G USO1 USP10 USP11 USP19 USP22 USP24 USP31 USP34 USP36 USP4 USP46 USP5 USP54 UTP25 VARS1 VCAN VCP VCPIP1 VGF VMA12 VMA21 VPS13D VPS26A
VPS51 VPS72 VWA5B2 VWA8 WARS1 WBP11 WDR1 WDR24 WDR26 WDR36 WDR46 WDR48 WDR53 WDR6 WDR70 WDR74 WDR75 WDR81 WDR82 WFS1 WIPF2 WIPI2 WIZ WNK2 WSB1
WTAP WWC1 WWC2 WWP2 WWTR1 XAB2 XPNPEP1 XPNPEP3 XPO1 XPO7 XPR1 XRCC3 XRCC6 XYLT1 XYLT2 YAP1 YARS1 YBX3 YDJC YEATS4 YIF1B YJU2B YOD1 YTHDF1 YTHDF3
YWHAZ YY1 ZBED6 ZBTB1 ZBTB10 ZBTB17 ZBTB22 ZBTB33 ZBTB34 ZBTB4 ZBTB40 ZBTB43 ZBTB7A ZC3H12C ZC3H13 ZC3H4 ZC3HAV1 ZCCHC2 ZCCHC24 ZCCHC3 ZCCHC4 ZDHHC5 ZDHHC6 ZDHHC8 ZEB1
ZFAND1 ZFHX3 ZFHX4 ZFP36 ZFP36L1 ZFP64 ZFP91 ZFPL1 ZFR ZFYVE27 ZFYVE9 ZIC2 ZKSCAN1 ZKSCAN5 ZMAT2 ZMIZ1 ZMIZ2 ZNF121 ZNF134 ZNF142 ZNF143 ZNF146 ZNF148 ZNF165 ZNF195
ZNF207 ZNF23 ZNF236 ZNF250 ZNF251 ZNF26 ZNF263 ZNF281 ZNF282 ZNF292 ZNF3 ZNF318 ZNF319 ZNF320 ZNF335 ZNF385A ZNF407 ZNF430 ZNF436 ZNF439 ZNF45 ZNF451 ZNF462 ZNF469 ZNF473
ZNF496 ZNF512B ZNF519 ZNF526 ZNF543 ZNF560 ZNF561 ZNF562 ZNF565 ZNF574 ZNF589 ZNF592 ZNF594 ZNF608 ZNF609 ZNF629 ZNF639 ZNF646 ZNF649 ZNF652 ZNF655 ZNF678 ZNF687 ZNF697 ZNF699
ZNF701 ZNF703 ZNF721 ZNF724 ZNF746 ZNF763 ZNF765 ZNF766 ZNF777 ZNF79 ZNF85 ZNFX1 ZNHIT6 ZNRF3 ZSCAN22 ZSCAN25 ZSCAN26 ZSWIM4 ZSWIM8 ZXDC ZYG11B ZZZ3
